Organism: Homo sapiens
Source: Harmonizome dataset CTD Gene-Chemical Interactions
Set type: chemical
Association: gene-chemical associations by manual literature curation
Measurement: association by literature curation

Genes (68):
ABCB11, AKR1C1, AKR1C2, AKR1C3, AKR1C4, AR, BAX, BCL2L11, CCL2, CCNB1, CCND1, CD40LG, CDKN1A, CDKN1B, CFLAR, CREBBP, CRP, CYBB, CYP1B1, CYP3A4, DCN, EPHX1, ESR1, EZH2, F2,
F2R, F3, FASLG, FBLN1, FN1, FOXO1, FOXO3, FSHB, GADD45A, HSD11B1, HSD11B2, ICAM1, IFNG, IGFBP1, IL1B, IL2, IL6, MAPK1, MAPK3, MMP2, MMP9, NCF2, NCOA1, NOS3, NR1I2,
NR3C1, NR3C2, PDGFA, PDGFB, PGR, PRL, RELA, SERPINE1, SFN, SIRT1, SOD1, SOD2, TNF, TP53, VCAM1, VDR, VIM, WNT5A

Gene list: Medroxyprogesterone Acetate
A steroid ester that has formula C24H34O4. (Chemical Entities of Biological Interest Ontology, CHEBI_6716)
Link: http://ctdbase.org/detail.go?type=chem&acc=D017258
